Organism: Homo sapiens
Source: ChEA3 tissue library, osteoblast
Content: genes co-expressed with the factor in samples of this tissue

Co-expressed genes (300):
MX2, PARP9, DTX3L, TAP1, HERC6, LY6E, CNP, OGFR, TRIM14, CMPK2, PARP10, HELZ2, DHX58, RNF31, IL4I1, HLA-C, MX1, IRF7, E2F4, BRAT1, HLA-B, GMPR, OAS3, SHFL, TRIM21,
UBE2L6, ATG2A, IFIH1, RTP4, SUPT16HP1, PARP12, GTPBP1, MOV10, CSF3, PIM3, EPSTI1, FCMR, LAP3, JADE2, OAS2, IFIT3, ZNFX1, RP11-80H5.5, IFIT1, EIF4BP7, PRELID1P1, IFI6, SAMHD1, BATF2, HOMER3,
LAP3P2, ETNK2, GSDMD, PLSCR1, ADAT3, CD82, SDHA, TRAF7, CMTR1, SMTNL1, PARP14, USP18, DNPEP, PARP4P1, THEMIS2, CXCL10, UQCRFS1P1, MAP3K11, MSMP, RIGI, CPXM1, USF1, MAEA, H1-10, UBE2SP1,
IFITM1, GUCD1, TAF6L, CTD-2576F9.1, AAMP, IFIT2, OAS1, SP110, SIPA1, DDX60, TNIP1, CXCL1, HSP90AB2P, PRKD2, IL22RA1, PSME2P2, SLC25A28, HDAC1, CIAO3, IRF2BP1, RAP1GAP2, CYP2S1, SP100, RANGAP1, PRDM8,
GRB7, NFKB2, FAM167A, AKR1B1, ZC3H12A, GPN2, XXBAC-BPG246D15.9, HLA-E, BTBD10P1, IRAK2, KB-1396H2.2, FLOT1, SCRN2, CLEC11A, PHLDB3, DUS3L, TRIM25, UNC93B1, EHMT2, SCRIB, ASPSCR1, TYSND1, CASP4, PML, TOR4A,
XAB2, DHX30, RP11-889L3.4, SHKBP1, MED25, INTS11, SLX1B, STAMBPL1, TMCO4, DUSP4, BCL2L1, SELENOO, RP11-64K7.1, RELB, LDHAP3, PPIF, SYMPK, RSAD2, TELO2, PFKM, TMEM132A, TRMT2A, NFKBIA, FOXE1, KCNAB3,
CLUH, PMEL, FGF20, BTN3A2, EIF3FP3, PPIAP9, HMG20B, CITED4, HLA-A, NOD2, AC006539.2, NRGN, RPL23AP97, TRABD, LLGL1, NELFA, IFI35, RPSAP53, TOP3B, CDK9, DOCK2, IL17RC, MUTYH, TLE1P1, PRPF6,
GPX1P1, UNK, LCN2, ARAP3, FZR1, SLC27A2, LRRC45, RP11-137J7.3, PPP1R37, PEX14, CTB-50L17.10, NLRC5, RANBP3, SLC22A4, SLC2A8, HSP90AA6P, EEF1A1P7, MAP4K2, SH3BP1, ZFYVE19, ZNF296, CXXC1, GPS1, FUZ, CDC25B,
STK11, UNC45A, ART5, HIP1R, CASP1, HDGF, ABHD8, SFRP1, RILP, TRIM69, MAF1, NDUFV1, CPNE1, COQ8A, DDX51, MCOLN2, HHEX, SUGP1, HMGA1, GUCY2D, EIF4A1P2, NAMPTP1, SNCG, ACADS, TARS2,
CLMN, ALDH16A1, CLDN5, USP19, TYMP, NACA3P, ADCK5, PIM2, RAPGEF3, MICB, EEF1DP1, NHLRC4, IER5, TREX1, ACY1, DDX23, DNAJC22, VPS11, POU2F2, HOXC13, SLC15A3, HES7, ZNF76, QARS, PIK3CD,
PPM1F, CAMK1G, IP6K1, RP11-196I18.3, CNPY3, NFKBIE, PGS1, PRKAR1B, PRPF31, TCF21, NIBAN2, GPR4, PICK1, IFITM3, B2M, PIGQ, CXCL2, AGTRAP, EIF4A1P4, RPS7P4, CORO1B, WDR24, PROB1, CTU1, DHPS,
FBXL19, CAPN15, SDC1, GCH1, LYPD3, UBA7, MACROH2A1, UQCRC1, TFAP4, MEN1, MED16, EEF1A1P19, AGPAT2, APOBEC3C, CCDC85B, MTG2, YDJC, FLII, SIRPAP1, TRABD2A, SLC4A11, C1QTNF1, DTX2, UBOX5, FAM162B

Transcription factor: IRF9 (interferon regulatory factor 9)
